Compound: LEVODOPA
Species: Homo sapiens
Database: Probes & Drugs

Targets (28):
- PPO2: biochemical pActivity 4.72
- PPO4: biochemical pActivity 4.72
- PTGS1 (prostaglandin-endoperoxide synthase 1): biochemical pActivity 5.78
- HSD17B10 (hydroxysteroid 17-beta dehydrogenase 10): biochemical pActivity 5.95
- PTGS2 (prostaglandin-endoperoxide synthase 2): biochemical pActivity 4.85
- TDP1 (tyrosyl-DNA phosphodiesterase 1): biochemical pActivity 6.3
- HTR2A (5-hydroxytryptamine receptor 2A): biochemical pActivity 4.93
- FYN (FYN proto-oncogene, Src family tyrosine kinase): cellular pActivity 5.67
- FFP: biochemical pActivity 4.4
- ADORA3 (adenosine A3 receptor): biochemical pActivity 4.54
- USP2 (ubiquitin specific peptidase 2): biochemical pActivity 4.68
- ALOX15 (arachidonate 15-lipoxygenase): biochemical pActivity 4.4
- PHKA2 (phosphorylase kinase regulatory subunit alpha 2): biochemical pActivity 4.6
- KDM4E (lysine demethylase 4E): biochemical pActivity 4.9
- DRD4 (dopamine receptor D4): agonist
- EGFR (epidermal growth factor receptor): cellular pActivity 5.54
- DRD5 (dopamine receptor D5): agonist
- CHRM1 (cholinergic receptor muscarinic 1): biochemical pActivity 7.15
- LCK (LCK proto-oncogene, Src family tyrosine kinase): cellular pActivity 5.43
- DRD2 (dopamine receptor D2): agonist
- SLC7A5 (solute carrier family 7 member 5): cellular pActivity 4.0
- DRD3 (dopamine receptor D3): agonist; drug target
- HIF1A (hypoxia inducible factor 1 subunit alpha): biochemical pActivity 5.0
- PPO1: biochemical pActivity 4.72
- PPO3: biochemical pActivity 4.72
- GPR143 (G protein-coupled receptor 143): agonist
- RECQL (RecQ like helicase): biochemical pActivity 4.9
- DRD1 (dopamine receptor D1): agonist
